klf5
Homo sapiens, Harmonizome dataset GeneRIF Biological Term Annotations

Kruppel-like factor 5 (intestinal). This gene encodes a member of the Kruppel-like factor subfamily of zinc finger proteins. The encoded protein is a transcriptional activator that binds directly to a specific recognition motif in the promoters of target genes. This protein acts downstream of multiple different signaling pathways and is regulated by post-translational modification. It may participate in both promoting and suppressing cell proliferation. Expression of this gene may be changed in a variety of different cancers and in cardiovascular disease. Alternative splicing results in multiple transcript variants. [provided by RefSeq, Nov 2013] (NCBI Entrez Gene Database, 688)

Set type: biological term
Association: gene-biological term associations from literature-supported statements describing functions of genes
Measurement: association by literature curation

Genes (39):
MYOCD HDAC1 GSK3B PDGFA CSRP3 TP53 CDX1 IL1B PTGES ABCG2 KLF5 FGFBP1 WWP1 SREBF1 KLF4 FBXW7 TGFB1 TCF15 WWTR1 CEBPA BIRC5 KAT2B DUSP1 MMP9 PGR
KLF2 HK3 SALL4 YAP1 CXCL12 ESR2 MYC HIF1A SMURF2 AR CDKN2B NOTCH1 CXCR4 ANP32B
